Organism: Homo sapiens
Source: ChEA3 tissue library, heart
Content: genes co-expressed with the factor in samples of this tissue

Co-expressed genes (300):
EFCAB7, LANCL1, RP11-724O16.1, PDIK1L, CPNE3, OXR1, SEPSECS, SLC25A46, CCDC121, TIGD7, FPGT, CFAP418, AGL, NR1D2, AC002543.2, DENND1B, UGT2A1, TMEM117, FGF12, ZYG11B, ZNF572, CCDC126, TCAIM, MBLAC2, TMEM106B,
LRRC40, OPA1, ARHGAP12, ARL6, NADK2, ZBTB41, PPP1CB, SAMTOR, ATE1, NHLRC3, BIVM, FASTKD2, CYP39A1, FAM8A1, MEF2A, NBN, ELMOD2, AMD1P3, MAN1A2P1, TMEM170B, TRUB1, ARL14EP, SCP2, RP11-835E18.4, MAP10,
NKAIN2, ZNF502, ZNF181, GNPDA2, ABCD3, UBR1, IBTK, TRMT13, BBS10, ZDHHC17, FASTKD1, SWT1, ZBED8L, RCBTB1, ZNF12, PJA2, ZNF501, PPIAL4D, APPL1, NAPEPLD, KLHL24, TRMO, GLRB, HBP1, ABCA11P,
TOMM70, RP1-179P9.3, MTRF1, PLEKHF2, B3GALNT1, ASTE1, CHIC1, PEX13, SMIM13, ZSCAN26, STT3B, LRPPRC, ZNF432, TAF9B, PIK3CA, ZBTB6, CTNNA3, ZNF17, SETDB2, NR3C1, ARL5A, DCK, CLK4, RNF139, TBC1D12,
UFL1, SLC25A40, ZNF615, LMBRD2, SNX13, CGGBP1, MSANTD4, MTND3P22, EIF2A, PPP2R5C, STAM2, CLIC4, FBXO3, WDR5B, LNPK, C9orf72, COG3, CASD1, PKN2, PPP2R3A, IFT88, CMTR2, MAP4K3, ZNF542P, DHX32,
ATP8A1, ZNF654, HOMER1, FAABTP, VPS36, UBR3, CEP20, ZNF449, SOS2, NEK1, ZFP2, ZBTB26, LIN7A, FBXL3, EPM2AIP1, RAB9B, ATAD1, TOP2B, PIGN, MMUT, WDSUB1, PLN, SLC30A9, KATNAL1, QRSL1,
CCSER2, MFN1, KIAA1143, STX7, ZCCHC4, ZHX1, FOXN2, AF186192.5, GUF1, MTMR6, GPRASP2, LIN9, CUL2, ARHGAP5, ZFP3, ERGIC2, ZNF823, GOPC, DCLRE1A, SLC35F5, OPN5, LZIC, PSD3, MANEA, SYCP2,
FNIP1, ARMC1, EEIG2, PTER, TRAPPC6B, TLR7, ZMYM5, CAPN7, AP5M1, MRPS30, ANKMY2, MINDY3, LYRM2, IFIT5, LAMTOR3, ZNF41, BLZF1, MICU3, ACTR6, FASTKD3, STXBP3, MTMR9, LYRM7, RBAK, GSAP,
RADX, SMAD5, AGGF1, AFG1L, AC114755.7, IPO7, MRPS35, USP16, ATP11B, RYK, RAVER2, FAM185BP, LYSMD3, ATF2, ACADL, KRABD2, ZNF33A, SGCB, FCHO2, PLCXD3, STYX, HLTF, ABRAXAS2, RCOR3, PKDREJ,
GJA1, DPY19L2P1, RNF19A, RP11-213G2.3, ZFP28, PCDHB12, COMMD10, PCGF5, PCMTD2, PALS1, GCFC2, NEDD1, ZBTB44, ZNF594, RBM45, TMEM47, ARMCX5, MED7, PRMT3, RCHY1, PIK3R1, EXOC5, FAN1, TRPC1, IARS2,
DUS4L, GOLGA8Q, INPP4B, SCAF11, ZNF367, NLGN1, PHF10, TADA1, ZFYVE16, LNX2, TBC1D19, CUL5, ITCH, BTBD1, SLC27A6, VPS8, DDHD2, TEFM, TRAPPC8, TUBE1, MLH3, PLCB4, KBTBD3, CNEP1R1, ZNF559,
KITLG, VPS54, ANKRD46, NNT, FAM217B, CPEB3, RABL3, AKAP7, C5orf15, BBS2, ZNF709, SP4, SPG11, ERMP1, ZMYND11, HCFC2, RBM18, KLF12, KTN1, AGTPBP1, DCTN4, ZNF224, PRELID3B, VPS35, CSRNP3

Transcription factor: ZNF491 (zinc finger protein 491)
